# PMC9925443-41467 2023 36370 MOESM3 ESM.xlsx-Supplementary Data 4-Supplementary Data 4 Peak Calls KMT2A Targets ChIP-Rx SEM Cells KMT2A

Organism: Homo sapiens
Source: Enrichr library Rummagene transcription factors
Set type: gene sets mined from supplementary tables of open-access papers
Resource: https://rummagene.com/

Genes (167):
TGFBR2, ZC3H12C, PROM1, SPRY2, FLT3, SSBP2, ERG, NIPBL, GGPS1, MZB1, PTGER4, ARID4B, POLR1F, JADE1, ARID1B, YBX3, PBX3, TPD52, RNF170, CD96, SETD5, TRIB2, ZCCHC7, FMNL2, DGKD,
HMGA2, PPFIBP1, AMD1, FRYL, STK39, EBF1, REEP3, SCAF4, PTBP3, TWIST1, ADAM10, DPYSL2, BMP2K, HNRNPK, WNK1, SELENOT, SNX5, OTUD4, TNRC18, KLRK1, HMX3, BTG1, HOXA7, STAG2, CPNE8,
ITGA4, MED12L, MACROH2A1, PAN3, PITPNC1, RAP2B, SIAH2, ZBTB10, EEA1, KCMF1, BCL7A, METTL15, SUPT3H, CEP95, CACNB4, PPM1L, GNAQ, CPEB2, GALNT2, RMI1, FAM78A, SPN, FAM53B, PRKCE, UBASH3B,
LMO2, HIVEP2, GOLPH3, H2BC5, SMCHD1, RUNX2, BRD2, LAMP5, TASL, CDK6, METTL15P1, BCL2, KLRC4-KLRK1, PLEKHO1, ARHGEF6, GREM1, KLF3, ATP8B4, FUT4, KIF18A, ISL2, SMAD1, ZC3H4, CDK14, IGF1R,
CTBP2, PPP2R5C, ZHX2, DYRK1A, ZMYND8, RASSF3, TAPT1, AAK1, ARHGAP25, KDM6A, QKI, ETV6, PPP3R1, CHD2, EP300, SENP6, DDHD1, WRNIP1, PDE4DIP, CHST11, ZEB2, RDX, RHOH, SYK, COX20,
TSC22D2, MEIS1, PRSS12, DUSP6, BCAT1, DDX5, PHIP, CAMK2D, SATB1, PDE3B, CDKN2A, BMPR1A, SLC38A1, TBC1D14, HOXA9, MGME1, JMJD1C, HNRNPF, SPEN, CHD9, ZFP36L2, CYTIP, ITGB8, TRHDE, ELOVL6,
HOXA10, CLEC9A, PTPRR, ESYT2, NIN, HIPK3, XYLT1, PCDHGC5, PSMA1, MEF2C, KCNQ5, RNF220, ZCCHC2, PLXDC2, IKZF2, HOOK3, MIDEAS

Study: PMC9925443
